PD224641
Homo sapiens, Probes & Drugs

Targets (4):
- CTSB (cathepsin B): covalent
- CTSK (cathepsin K): covalent
- CTSL (cathepsin L): covalent; biochemical pActivity 5.2
- CTSS (cathepsin S): covalent; biochemical pActivity 5.0
